Gene list: KMRC1 KIDNEY TenPx01
Species: Homo sapiens
Database: Enrichr library CCLE Proteomics 2020
Set type: proteins with high abundance in a cell line or tissue by mass spectrometry
Resource: https://portals.broadinstitute.org/ccle

Genes (125):
METTL21A CACNA1C MPZL1 APOL1 GLS TIAM2 ERO1B SLC24A5 LAPTM4A NDST1 RNLS SPHK1 SLC60A2 SYT13 GUCY1A1 UXS1 UBA6 CCDC141 ABCC6 RNF149 UGT2B7 RSU1 SLC35F2 UGCG TMEM179B
SBNO2 COL4A5 LPAR1 MRAS TMEM47 SLC39A13 EXT1 TP53BP2 CRISPLD2 IL13RA2 RRAS APH1B TNFRSF13B STYK1 KCTD17 NRBP2 TENT4A RRAD GUCY1B1 CCDC138 P2RX4 E2F1 ARL4A LRRCC1 IKBIP
POTEF FEM1A ADA STK17A SERPINA5 PLK2 OCC1 PGM3 C6orf141 FHAD1 PZP SLC66A3 NIPA2 APOL2 PLA2G7 EPHA7 JAK1 TBC1D8B SLC4A4 TNFSF10 ACTN2 SLC39A1 TGFB1 SLC35B3 RAD54L
ARL4C MAML3 TNFRSF10B AMIGO2 RAB18 NLRP10 COPZ1 SH3RF3 RIT1 ANKLE1 LHFPL2 CD70 CHST3 RNASET2 SGK2 STOML1 PLEKHA2 KCNK1 C1QL1 TNK1 MAP1LC3B2 RRAS2 ABCA1 HECW2 SOAT1
VASH1 B4GALT1 SH2D2A GALNT14 NCOA4 MATN2 IL10RB ECSCR POGLUT2 DIPK1B RETREG1 NEK1 PIP4K2A CLN8 GPBP1 MYL9 BHMT2 SLC46A3 FTH1 NDFIP2 P4HB IGFBP3 RPL22L1 PFKP HOGA1
